# pharyngeal arch 7 skeleton

Organism: Danio rerio
Source: FishEnrichr library Phenotype GeneRIF Predicted zscore
Set type: genes predicted for the term from their co-expression with genes already linked to it

Genes (63):
rhbg, foxq1b, yap1, clcn2c, vgll2a, cdkn1ca, pax9, mmp11a, atp1a1a.2, ifitm5, cav3, atoh1a, acvrl1, hoxb8a, b3glcta, gata3, col10a1a, kcnn1b, etsrp, ackr3b, twist1a, ascl1b, id3, ptmab, hapln1a,
dlx3b, six1b, bmp5, phox2bb, dlx1a, hes1, slc12a10.2, hoxc9a, epcam, kremen1, tbx2b, dlx6a, dlx2a, asic4b, net1, hey1, hoxd4a, bmp2a, dlx5a, ascl1a, nr2f1b, tbx2a, rpl36, tnni2a.4, aqp1a.1,
barx1, foxi3a, egfl6, gata2a, pax1b, dazl, hey2, atoh8, satb2, foxq1a, psmd10, foxc1b, fgfrl1b
